Neurodegenerative Disorders
Homo sapiens, Enrichr library DisGeNET

Set type: genes associated with a disease
Resource: https://www.disgenet.org

Genes (744):
SEPTIN4, SEPTIN5, A2M, AAAS, AARS2, AAVS1, ABCA1, ABCB1, ABCB6, ABCD1, ABHD12, ABL1, ACE, ACHE, ACO2, ACOX1, ACSBG1, ADAM10, ADAP1, ADCYAP1, ADM, ADORA2A, AFF2, AFG3L2, AGER,
AGPAT3, AHSG, AICDA, AIMP1, AK4, AKR7A2, AKT1, ALS2, AMPD2, ANG, ANP32A, ANXA1, APAF1, APBB1, APEX1, APEX2, APLP1, APOA1, APOD, APOE, APP, APTX, AQP1, AQP4, AR,
ARHGEF5, ARSA, ASAH1, ASPA, ATF2, ATG7, ATL1, ATM, ATN1, ATP13A2, ATP7A, ATR, ATRX, ATXN1, ATXN10, ATXN2, ATXN2-AS, ATXN3, ATXN7, ATXN8OS, BACE1, BAG6, BAP1, BAX, BCL11B,
BCL2, BCL2L1, BCL6, BDNF, BECN1, BLMH, BLVRA, BLZF1, BRCA2, BSCL2, BTN1A1, C19orf12, C20orf181, C9, C9orf72, CABIN1, CACNA1A, CALB1, CALM1, CALM2, CALM3, CANT1, CAPN2, CASP1, CASP12,
CASP3, CASP6, CASP8, CASP9, CAST, CAT, CAV2, CBLL2, CBS, CCL2, CCNF, CCR2, CD200, CD200R1, CD40, CD40LG, CDC27, CDC42, CDCA5, CDK1, CDK11B, CDK5, CDK5R1, CDK6, CEBPD,
CETN1, CFAP410, CFDP1, CFH, CFL2, CHCHD10, CHCHD2, CHI3L1, CHMP2B, CISD2, CLEC16A, CLK1, CLN3, CLN5, CLN6, CLN8, CLN9, CLU, CNR1, CNR2, CNTF, COASY, COCH, COLEC11, COMT,
COQ7, CP, CPN1, CREBBP, CRP, CRYAB, CSF1R, CSF2, CST3, CSTB, CTNNB1, CTSB, CTSD, CX3CL1, CX3CR1, CXCL13, CXCR4, CYP27A1, CYP2B6, CYP2D6, CYP2D7, CYP2U1, CYP7B1, DAO, DBH,
DBN1, DCTN1, DCTN4, DCTN5, DECR1, DIO2, DKK1, DLG4, DLST, DNAJB1, DNAJB1P1, DNAJB2, DNAJC10, DNAJC5, DNM2, DNMT1, DOCK2, DPYSL2, DYNC1H1, DYRK1A, EEF2, EGFR, EIF2AK2, EIF2AK3, EIF2B1,
EIF2B2, EIF2B4, EIF2S2, EIF4G2, ELK1, ELP1, ENDOU, EPG5, EPHA4, EPHA8, EPHB2, EPM2A, EPO, ERBB2, ERBB4, ESR2, EWSR1, EXOSC6, EZH2, F2RL3, FA2H, FAM168B, FARS2, FBXO7, FCN2,
FDPS, FGF1, FGFR4, FIG4, FLVCR1, FMR1, FOLR1, FOS, FOSB, FOXO1, FOXO3, FTH1, FTL, FUS, FXN, FYN, GAA, GABARAPL1, GABPA, GAD1, GALC, GAN, GAPDH, GBA1, GCG,
GCHFR, GDAP1, GDNF, GDNF-AS1, GEMIN4, GFAP, GLB1, GLE1, GLO1, GLP1R, GLRX, GM2A, GOSR1, GPNMB, GPRASP3, GPX3, GRN, GSK3B, GSN, GSR, GSTM1, GSTM2, GSTM4, GSTM5, GSTO1,
GTF2H1, GUSB, HCRT, HDAC6, HDAC9, HES3, HEXA, HEXB, HEXD, HFE, HGF, HIF1A, HLA-G, HMBS, HMOX1, HNRNPA1, HNRNPA1P10, HNRNPA2B1, HPX, HRES1, HSD17B10, HSD17B6, HSF1, HSP90AA1, HSP90B2P,
HSPA14, HSPA1A, HSPA1B, HSPA4, HSPA5, HSPA9, HSPB8, HSPD1, HTR2A, HTRA1, HTRA2, HTT, ICAM1, IDO1, IDS, IDUA, IFIT3, IFNB1, IGF1, IGFALS, IL10, IL12A, IL13RA1, IL15, IL17A,
IL1A, IL1B, IL6, INA, IREB2, ITM2B, ITPR1, ITPR2, ITPR3, JPH3, JUN, JUNB, JUND, KAT2A, KAT2B, KAT5, KCNA3, KCNC3, KCND3, KCNE3, KCNH4, KCNH8, KCNMA1, KDM1A, KEAP1,
KHDRBS1, KIDINS220, KIF1A, KIF1B, KIF20B, KITLG, KL, KLF4, KLK6, KYNU, LAMC2, LCN2, LINC02914, LINGO1, LMNB1, LMX1B, LOC643387, LOX, LPL, LRPPRC, LRRK2, LSM2, LY6E, LYST, MAD2L1BP,
MAK16, MANEAL, MAOB, MAP3K11, MAP3K12, MAP3K5, MAPK1, MAPK10, MAPK8, MAPK9, MAPT, MATR3, MBP, MCOLN1, METRN, MFGE8, MFN2, MFSD8, MGRN1, MGST1, MGST3, MICE, MIF, MIR107, MIR137,
MIR21, MIR29A, MIR603, MMP14, MNAT1, MOG, MOK, MPG, MPO, MPP1, MRC1, MSC, MSH2, MSRA, MT-ATP6, MT-CO2, MT-ND3, MT-ND5, MT-TK, MTDH, MTHFR, MTM1, MTMR2, MTOR, MTPAP,
MTR, MUL1, MUTYH, MYOC, NAGLU, NARS2, NBN, NBR1, NDRG2, NDUFA1, NDUFS7, NDUFS8, NECAB1, NEDD4, NEFH, NEK1, NFE2L2, NFKB1, NGB, NGF, NGFR, NIPA1, NOP53, NOP56, NOS3,
NOTCH3, NPC1, NPC2, NPY, NQO1, NQO2, NR1H2, NR3C1, NRTN, NTF3, NUCLEOLIN, NUDT1, NUP62, NXNL1, OARD1, OGA, OGDH, OGG1, OGT, OPA1, OPRD1, OPTN, OSTM1, OXR1, P2RX7,
P2RY2, P4HB, PABPC4, PADI2, PADI4, PAK1, PAK3, PANK1, PANK2, PARK12, PARK7, PARP1, PARS2, PAWR, PCLO, PCNA, PCSK1N, PDE10A, PDE4A, PDE4D, PDE8B, PDE9A, PDYN, PEDS1, PEDS1-UBE2V1,
PFN1, PGP, PHEX, PHPT1, PICK1, PIK3CA, PIK3CB, PIK3CD, PIK3CG, PIN1, PINK1, PKD2, PKLR, PLA2G1B, PLA2G2A, PLA2G5, PLA2G6, PLB1, PLP1, PLXNA4, PNKP, PNO1, PNP, PNPLA6, POLG,
PON1, PON2, PON3, PPARG, PPARGC1A, PPID, PPIF, PPP2R2B, PPP5C, PPT1, PPT2, PQBP1, PRKAR1B, PRKCG, PRKN, PRNP, PRPH, PSEN1, PSEN2, PSMC1, PSMD1, PSMD12, PSMD2, PSMD8, PTBP1,
PTGES, PTGS2, PTN, PTPA, PTPN13, PWAR4, QPRT, RAB39B, RAC1, RACK1, RAMP2, RASGRF1, RBMS3, RBPJ, REEP1, REN, RENBP, REST, RGS10, RHO, RIMS2, RMDN1, RMDN2, RMDN3, RPGR,
RPGRIP1, RPS27A, RPS6KB1, RREB1, RRM2, S100A1, S100A10, S100B, SACS, SCARB2, SCGB1D4, SCN8A, SCP2, SCT, SCYL1, SDF4, SDS, SELENOP, SEMA4A, SEMA6A, SERPINA1, SERPINA3, SERPINF1, SETX, SGCG,
SGK1, SGSH, SGSM3, SHH, SIGMAR1, SIRT1, SIRT2, SIRT3, SLC12A6, SLC17A5, SLC18A1, SLC18A2, SLC1A2, SLC25A38, SLC26A3, SLC33A1, SLC44A1, SLC6A3, SLC6A4, SLC9A5, SMN1, SMN2, SMURF2, SNCA, SNCAIP,
SNCB, SNCG, SNRPN, SNURF, SNX27, SOCS3, SOD1, SOD2, SORT1, SOS1, SOX3, SP100, SPAST, SPG11, SPG7, SPOAN, SPTAN1, SPTBN2, SPTLC1, SPTLC3, SQSTM1, SRRM2, SRSF7, SST, STAT3,
STC1, STH, STIP1, STMN1, STUB1, STXBP5L, SUCLA2, SUGP1, SUMO1, SUPT3H, SURF1, SYBU, SYNM, SYT14, TAC1, TAF15, TAF2, TANGO2, TARDBP, TAT, TBK1, TBP, TCERG1, TDP1, TDP2,
TEAD1, TECPR2, TFCP2, TFPI2, TGM2, TIMM8A, TIMP3, TIPARP, TMED9, TMEM106B, TMPRSS4, TNF, TNFRSF1A, TNFRSF21, TNR, TP53, TPO, TPP1, TPP2, TPPP, TPPP3, TREM2, TRPM2, TRPM7, TRRAP,
TSPO, TTC19, TTPA, TTR, TUBB4A, TWNK, TXN, TXNDC5, TXNIP, TXNRD1, TYROBP, TYRP1, UBB, UBC, UBE2V1, UBE3A, UBQLN2, UCHL1, UCHL3, UCP2, UNC13A, UNG, UPK3B, VAPB, VCP,
VEGFA, VEGFB, VIM, VIP, VPS13A, WDR45, WFS1, WNT1, WNT2, XPNPEP1, XRCC6P5, YWHAQ, YWHAZ, ZBTB20, ZNF253, ZNF436, ZNF569, ZNF629, ZNF763
